# GO0033138 positive regulation of peptidyl serine phosphorylation

Organism: Mus musculus
Source: miEAA, miRWalk GO mature

microRNAs (41):
- mmu-let-7b-5p
- mmu-miR-101a-3p
- mmu-miR-103-3p
- mmu-miR-107-3p
- mmu-miR-124-3p
- mmu-miR-125b-5p
- mmu-miR-133a-3p
- mmu-miR-142a-3p
- mmu-miR-149-5p
- mmu-miR-150-5p
- mmu-miR-15a-5p
- mmu-miR-16-5p
- mmu-miR-17-5p
- mmu-miR-181a-1-3p
- mmu-miR-181a-5p
- mmu-miR-190a-5p
- mmu-miR-195a-5p
- mmu-miR-19b-3p
- mmu-miR-1a-3p
- mmu-miR-20b-5p
- mmu-miR-210-3p
- mmu-miR-21a-5p
- mmu-miR-223-3p
- mmu-miR-297a-5p
- mmu-miR-298-5p
- mmu-miR-301b-3p
- mmu-miR-30e-5p
- mmu-miR-324-3p
- mmu-miR-340-5p
- mmu-miR-34a-5p
- mmu-miR-34b-5p
- mmu-miR-34c-5p
- mmu-miR-351-5p
- mmu-miR-425-5p
- mmu-miR-449a-5p
- mmu-mir-483
- mmu-miR-497a-5p
- mmu-miR-503-5p
- mmu-miR-709
- mmu-miR-7b-5p
- mmu-miR-93-5p
